Organism: Homo sapiens
Source: DSigDB
Evidence: ChEMBL activity

Targets (6):
- CYP1A2 (cytochrome P450 family 1 subfamily A member 2)
- CYP2C19 (cytochrome P450 family 2 subfamily C member 19)
- CYP2C9 (cytochrome P450 family 2 subfamily C member 9)
- CYP2D6 (cytochrome P450 family 2 subfamily D member 6 (gene/pseudogene)): Potency 100.0 nM; AC50 100.0 nM; AC50 125.89 nM; Potency 501.2 nM
- CYP3A4 (cytochrome P450 family 3 subfamily A member 4)
- HRH1 (histamine receptor H1)

Compound: pyrilamine
